microRNA set: TGS1
Species: Homo sapiens
Database: miEAA, miRTarBase mature

microRNAs (40):
- hsa-miR-1247-3p
- hsa-miR-1273h-5p
- hsa-miR-1292-3p
- hsa-miR-139-5p
- hsa-miR-149-3p
- hsa-miR-1827
- hsa-miR-183-5p
- hsa-miR-25-5p
- hsa-miR-30b-3p
- hsa-miR-3192-5p
- hsa-miR-3689a-3p
- hsa-miR-3689b-3p
- hsa-miR-3689c
- hsa-miR-3689d
- hsa-miR-4327
- hsa-miR-4537
- hsa-miR-455-3p
- hsa-miR-4633-3p
- hsa-miR-4649-3p
- hsa-miR-4722-5p
- hsa-miR-4728-5p
- hsa-miR-4768-3p
- hsa-miR-490-3p
- hsa-miR-6134
- hsa-miR-6499-3p
- hsa-miR-6500-5p
- hsa-miR-6516-5p
- hsa-miR-6779-5p
- hsa-miR-6780a-5p
- hsa-miR-6785-5p
- hsa-miR-6799-5p
- hsa-miR-6808-5p
- hsa-miR-6851-5p
- hsa-miR-6874-5p
- hsa-miR-6880-5p
- hsa-miR-6883-5p
- hsa-miR-6893-5p
- hsa-miR-7106-5p
- hsa-miR-7851-3p
- hsa-miR-940
